# arabinose biosynthetic process

Organism: Arabidopsis thaliana
Source: Gene Ontology annotations
Aspect: biological process
Evidence codes: IMP mutant phenotype

The chemical reactions and pathways resulting in the formation of arabinose, arabino-pentose.

Genes annotated directly (2):
- MUR4 (NAD(P)-binding Rossmann-fold superfamily protein): acts upstream of or within, IMP PMID:10517829; IMP PMID:17693536
- RGP2 (reversibly glycosylated polypeptide 2): acts upstream of or within, IMP PMID:9301086

Identifier: GO:0019567
Synonyms: arabinose anabolism; arabinose biosynthesis; arabinose formation; arabinose synthesis
Parent terms: is a pentose biosynthetic process; is a arabinose metabolic process
